Relations of Homo sapiens ESYT1 in MSigDB transcription factor motif sets, through Pathway Commons

ESYT1 has its expression controlled by MYC; MYCN; SP1; TCF3; TFCP2.